constricted visual fields
Homo sapiens, Harmonizome dataset HPO Gene-Disease Associations

Link: http://compbio.charite.de/hpoweb/showterm?id=HP:0001133
Set type: phenotype
Association: gene-phenotype associations by mapping disease genes to disease phenotypes
Measurement: association by data aggregation

Genes (18):
CERKL, CHM, CYP4V2, EYS, FAM161A, IDH3B, IMPDH1, PRPF8, RBP3, RGR, RP1, RP2, RP9, SH3BP2, SOST, SPATA7, TIMM8A, TMEM126A
